Organism: Sus scrofa
Source: Gene Ontology annotations
Aspect: biological process
Evidence codes: IBA biological aspect of ancestor; IEA electronic annotation

Genes annotated directly (5):
- CRHR1 (corticotropin releasing hormone receptor 1): involved in, IEA
- KIF5B (kinesin family member 5B): involved in, IEA
- NALCN (sodium leak channel, non-selective): involved in, IBA
- NPS (neuropeptide S): involved in, IBA
- ZDHHC3 (zinc finger DHHC-type palmitoyltransferase 3): involved in, IEA

GO term: positive regulation of synaptic transmission, GABAergic
Any process that activates, maintains or increases the frequency, rate or extent of GABAergic synaptic transmission, the process of communication from a neuron to another neuron across a synapse using the neurotransmitter gamma-aminobutyric acid (GABA).
Identifier: GO:0032230
Synonyms: up regulation of synaptic transmission, GABAergic; up-regulation of synaptic transmission, GABAergic; upregulation of synaptic transmission, GABAergic
Parent terms: is a regulation of synaptic transmission, GABAergic; is a positive regulation of synaptic transmission
Regulates: positively regulates synaptic transmission, GABAergic
